Organism: Mus musculus
Source: Mouse Genome Informatics, Mammalian Phenotype annotations of single-gene genotypes
Further genes annotated only to more specific terms: 572

Genes whose perturbation gives this phenotype (33):
- Ache (acetylcholinesterase): Ache<tm1Loc>/Ache<tm1Loc> PMID:10869390
- Aga (aspartylglucosaminidase): Aga<tm1Pltn>/Aga<tm1Pltn> PMID:9425233
- Apaf1 (apoptotic peptidase activating factor 1): Apaf1<fog>/Apaf1<fog> PMID:9216040
- Aspm (abnormal spindle microtubule assembly): Aspm<tm1.2Kxi>/Aspm<tm1.2Kxi> PMID:24220505
- Atp7b (ATPase, copper transporting, beta polypeptide): Atp7b<tx-J>/Atp7b<tx-J>
- bh (brain hernia): bh/bh
- Casp9 (caspase 9): Casp9<tm1Mak>/Casp9<tm1Mak> PMID:9708736
- cb: cb/cb
- Cep290 (centrosomal protein 290): Cep290<Gt(CC0582)Wtsi>/Cep290<Gt(CC0582)Wtsi> PMID:24946806
- Cit (citron): Cit<tm1Fdc>/Cit<tm1Fdc> PMID:11086988
- Dmrta2 (doublesex and mab-3 related transcription factor like family A2): Dmrta2<tm1Ejbd>/Dmrta2<tm1Ejbd> PMID:22923088
- Dyrk1a (dual-specificity tyrosine phosphorylation regulated kinase 1a): Dyrk1a<em1Kzy>/Dyrk1a<+> PMID:29223763
- Eif4h (eukaryotic translation initiation factor 4H): Eif4h<Gt(Ex279)Byg>/Eif4h<Gt(Ex279)Byg> PMID:22234171
- Emx2 (empty spiracles homeobox 2): Emx2<tm1Pgr>/Emx2<tm1Pgr> PMID:9012509
- Fgfr2 (fibroblast growth factor receptor 2): Fgfr2<tm2Ewj>/Fgfr2<+> PMID:20077479
- Fkbp8 (FK506 binding protein 8): Fkbp8<tm1Kei>/Fkbp8<tm1Kei> PMID:18459960
- fm (foam cell reticulosis): fm/fm PMID:4360771
- Foxg1 (forkhead box G1): Foxg1<tm1M>/Foxg1<tm1M> PMID:7605629; Foxg1<tm1(cre)Skm>/Foxg1<+> PMID:17640820
- Fubp1 (far upstream element (FUSE) binding protein 1): Fubp1<tm1.1Dlev>/Fubp1<tm1.1Dlev> PMID:26774856
- Gli3 (GLI-Kruppel family member GLI3): Gli3<Pdn>/Gli3<Pdn> PMID:2323034; Gli3<Xt>/Gli3<Xt> PMID:7976186; Gli3<Xt>/Gli3<Xt> PMID:6049666
- Gnpat (glyceronephosphate O-acyltransferase): Gnpat<tm1Just>/Gnpat<tm1Just> PMID:19270340
- Gpt2 (glutamic pyruvate transaminase (alanine aminotransferase) 2): Gpt2<tm1a(KOMP)Wtsi>/Gpt2<tm1a(KOMP)Wtsi> PMID:27601654
- hy1 (hydrocephalus 1): hy1/hy1
- lgl (legless): lgl/lgl PMID:3406741
- Mks1 (MKS transition zone complex subunit 1): Mks1<tm1a(EUCOMM)Wtsi>/Mks1<tm1a(EUCOMM)Wtsi> PMID:23454480
- Nr2e1 (nuclear receptor subfamily 2, group E, member 1): Nr2e1<frc>/Nr2e1<frc> PMID:11997145; Nr2e1<frc>/Nr2e1<frc> PMID:22290436
- p23-ST1: p23-ST1/p23-ST1 PMID:19924295
- Pten (phosphatase and tensin homolog): Pten<tm1Engc>/Pten<tm1Engc> PMID:24470394
- Rere (arginine glutamic acid dipeptide (RE) repeats): Rere<eyes3>/Rere<om> PMID:23451234
- Slc9a6 (solute carrier family 9 (sodium/hydrogen exchanger), member 6): Slc9a6<tm1Dgen>/Y PMID:29349289
- Vangl2 (VANGL planar cell polarity 2): Vangl2<Lp>/Vangl2<Lp> PMID:14039372
- Wdfy3 (WD repeat and FYVE domain containing 3): Wdfy3<tm1a(KOMP)Mbp>/Wdfy3<tm1a(KOMP)Mbp> PMID:25198012
- Zic2 (zinc finger protein of the cerebellum 2): Zic2<tm1Jaru>/Zic2<+> PMID:22355535

Phenotype: abnormal cerebral hemisphere morphology
any structural anomaly of the largest part of the brain; the cerebrum is composed of a right and a left hemisphere each which contains an outer cerebral cortex and a subcortical basal ganglia; cerebral functions include sensorimotor, emotional, and intellectual activities
Identifier: MP:0008540
Synonyms: abnormal cerebral hemispheres morphology; abnormal cerebrum morphology
Parent terms: is a abnormal telencephalon morphology
Child terms with annotated genes: abnormal corpus callosum morphology (134); abnormal cerebral cortex morphology (327); abnormal parietal lobe morphology (38); abnormal frontal lobe morphology (21); abnormal temporal lobe morphology (335); abnormal occipital lobe morphology (13); abnormal brain external capsule morphology (1); cerebral infarct (2)
